Organism: Homo sapiens
Source: Human Phenotype Ontology gene annotations

Genes with this phenotype in their diseases (2):
- MCCC1 (methylcrotonyl-CoA carboxylase subunit 1): 3-methylcrotonyl-CoA carboxylase deficiency (ORPHA:6, very frequent)
- MCCC2 (methylcrotonyl-CoA carboxylase subunit 2): 3-methylcrotonyl-CoA carboxylase deficiency (ORPHA:6, very frequent)

Further genes annotated to more specific terms (5):
ATP5F1B BCAT2 BCKDHB BCKDK PPM1K

Phenotype: Abnormal circulating leucine concentration
Any deviation from the normal concentration of leucine in the blood circulation.
Identifier: HP:0004357
Synonyms: Abnormal leucine level
Parent terms: is a Abnormal circulating branched-chain amino acid concentration
Child terms with annotated genes: Hyperleucinemia (6); Hypoleucinemia (1)
